Organism: Gallus gallus
Source: Gene Ontology annotations
Aspect: biological process
Evidence codes: IEA electronic annotation

Genes annotated directly (1):
- NOTCH1 (notch 1): involved in, IEA

GO term: positive regulation of apoptotic process involved in morphogenesis
Any process that activates or increases the frequency, rate or extent of apoptotic process involved in morphogenesis.
Identifier: GO:1902339
Synonyms: up regulation of apoptotic process involved in morphogenesis; up-regulation of apoptotic process involved in morphogenesis; upregulation of apoptotic process involved in morphogenesis
Parent terms: is a positive regulation of apoptotic process involved in development
Regulates: positively regulates apoptotic process involved in morphogenesis
